Organism: Homo sapiens
Source: ChEA3 tissue library, other lower GI
Content: genes co-expressed with the factor in samples of this tissue

Co-expressed genes (300):
RP11-611L7.2, C18orf54, IFT80, NXT2, DSCC1, AC073415.2, FGFR1OP2, MTX3, VPS26A, ZNF92, GTF2A1, RP3-468K18.6, ANP32E, MTPN, NUDT21, CTD-2561J22.2, RP11-724O16.1, TSLIG3B, ZNF726, NHS, AP1S2, RP11-478C6.6, TMEM263, BMI1, SGPP1,
RANP4, PURB, SYNCRIP, SRSF10, CTD-2623N2.3, ZNF878, MSANTD3-TMEFF1, TIGD7, SLC25A36, NFYB, GXYLT1, FOXD4L5, UBE2FP3, ZRANB2, DCK, RUMY4, RP11-562I5.1, RP13-210D15.8, ZFP2, RP11-258C19.4, RP11-562I5.2, BBS10, QKI, CGGBP1, SPCS3,
TRIM60P18, TMEM123, GASK1B, PHF6, GNPDA2, NAP1L1, RBBP4, ZBTB6, DEK, ZNF770, SET, ACTR2, RP11-686D22.3, RP11-242D8.2, ZNF117, IPO7, ZNF732, AC008914.1, ZNF354C, USP1, RP11-458F8.1, ERVFRD-3, SMIM17, RNF146, NUCKS1,
TTC14, RP11-678L1.1, DCAF17, CCDC82, FAM76B, SOCS4, VN1R81P, FMR1, ERI1, CTC-471J1.10, RP11-210N13.1, YAP1, ZBTB33, RAD23B, OSTCP1, VN1R108P, CCNJ, CBFB, ERGIC2, RP11-255H23.5, FAM13B, ZBTB26, TMED10, RP11-390G14.1, ARL15,
CATSPERE, NOXRED1, PCNP, EPM2AIP1, RP11-797H7.1, BCLAF1, PSIP1, ZNF367, POLR2KP1, ATG4C, SLC25A40, PARPBP, TRAPPC13, DENR, YWHAZP4, PLK4, MANEA, ZNF182, TRUB1, ZNF849P, LIN9, TRMT13, ZDHHC17, SFPQ, CMTR2,
GOLGA8J, B3GALNT1, HNRNPH1, PSMD12, CUL5, GTF2H2C_2, MICU2, RP11-397J20.1, SCOC, ZNF670, DPY19L1, RP11-326C3.16, IMPACT, RFXAP, RB1, SRSF1, GOLGA8CP, FAM199X, ZFP69, GABPA, EIF1AX, EFCAB7, TFAM, SYCP2, FBXO11,
BNIP3P17, SLC22A16, TMEFF1, LZTFL1, RP11-420K14.3, MIS12, HAT1, FAR1, AC069282.6, ELMOD2, VN1R83P, MZT1, UBE2Q2, RP11-517P14.7, COPS2, BORA, DCUN1D4, TMEM167A, CYYR1, INTS2, SPIN3, RP11-573M3.3, ZNF572, POT1, RP11-110I1.5,
BCAS2, MBLAC2, MSTN, CEP85L, STT3B, TMX3, EIF3EP1, RRM2B, GOLT1B, HNRNPA3, HMGN1, RP3-408N23.4, RIMOC1, STAM2, ZNF326, HLTF, ARL13A, RPE, ALG6, DDX6, PRPF40A, RNFT1, FBXL21P, ZNF833P, ZNF107,
NEDD1, DCD, ZNF887P, ELOVL4, TEX30, GLMN, RP1-7G5.5, RUMY3, TAF1A, RP11-382D8.3, TRAPPC6B, ZNF624, SEC63, TAS2R20, RP11-488L18.4, MYEF2, RP11-1365D11.1, TLCD4-RWDD3, LMAN1, BMS1P16, RCHY1, CTAGE7P, ZNF300, PPP1CB, PTGES3,
GOPC, UBE2E1, CNOT7, ZFP69B, IGIP, TAS2R10, HNRNPA2B1, ELOCP19, LRRC39, RBAK, CNOT6, G2E3, RANBP6, GEN1, RP11-167N4.4, MARCHF5, UBE2K, XPO1, SUZ12, SRP9, NAP1L3, C4orf46, PTGES3P2, PABPC4L, KIAA1586,
TCERG1, CTD-2062F14.2, SMIM13, UBA5, B3GLCT, TMX1, PDIK1L, AL109927.1, ZNF146, RP3-382I10.7, POLI, TMEM170B, SPATA2P1, TIA1, LYSMD3, ZNF25, FANCL, AGL, RBM26, APPL1, DIPK2A, RP11-379B18.1, SCML2P2, ZNF730, RP11-586E1.1,
SMARCAD1, LRRC70, ZHX1, ABCE1, TAF5, ETAA1, CD200R1, VAMP7, THOC1, SPIN4, RP11-603J24.9, FEM1C, BIVM, FAM8A1, NHLRC3, CNTNAP3P1, CTA-246H3.11, RP11-173M1.5, AC008746.5, ZNF729, ZNF449, RP11-526D8.11, AZIN1, OSBPL8, PRPS1P2

Transcription factor: MYBL1 (MYB proto-oncogene like 1)
